# abnormal body temperature homeostasis

Organism: Mus musculus
Source: Mouse Genome Informatics, Mammalian Phenotype annotations of single-gene genotypes

any anomaly in the process in which an organism modulates or maintains its internal body temperature

Genes whose perturbation gives this phenotype (29):
- Hint2 (histidine triad nucleotide binding protein 2): Hint2<tm1.1Geno>/Hint2<tm1.1Geno> PMID:22961760
- Hadh (hydroxyacyl-Coenzyme A dehydrogenase): Hadh<Gt(RRM279)Byg>/Hadh<Gt(RRM279)Byg> PMID:21990309
- Adk (adenosine kinase): Adk<tm1Bois>/Adk<tm1Bois> PMID:11997462
- Tyk2 (tyrosine kinase 2): Tyk2<tm1Shmd>/Tyk2<tm1Shmd> PMID:23217260
- Ryr1 (ryanodine receptor 1, skeletal muscle): Ryr1<tm1Slh>/Ryr1<+> PMID:16284304; Ryr1<tm3.1Alle>/Ryr1<+> PMID:30236258; Ryr1<tm3.1Alle>/Ryr1<tm3.1Alle> PMID:30236258; 1 more
- Il1rn (interleukin 1 receptor antagonist): Il1rn<tm1Yiw>/Il1rn<tm1Yiw> PMID:9565638
- Ucp1 (uncoupling protein 1 (mitochondrial, proton carrier)): Ucp1<m1H>/Ucp1<m1H>
- Abhd6 (abhydrolase domain containing 6): Abhd6<tm1a(EUCOMM)Hmgu>/Abhd6<tm1a(EUCOMM)Hmgu> PMID:26997277
- Nmbr (neuromedin B receptor): Nmbr<tm1Hoh>/Nmbr<tm1Hoh> PMID:9920658
- Ntsr1 (neurotensin receptor 1): Ntsr1<tm2Pang>/Ntsr1<tm2Pang> PMID:19223157
- Cidea (cell death-inducing DNA fragmentation factor, alpha subunit-like effector A): Cidea<tm1Pli>/Cidea<tm1Pli> PMID:24636991
- Pou4f3 (POU domain, class 4, transcription factor 3): Pou4f3<tm1Rsd>/Pou4f3<tm1Rsd> PMID:12466504
- Ptger3 (prostaglandin E receptor 3 (subtype EP3)): Ptger3<tm1Sna>/Ptger3<tm1Sna> PMID:12837930
- Prlh (prolactin releasing hormone): Prlh<tm2Smln>/Prlh<tm2Smln> PMID:25176149
- Prf1 (perforin 1 (pore forming protein)): Prf1<tm1Sdz>/Prf1<tm1Sdz> PMID:15069016
- Otc (ornithine transcarbamylase): Otc<spf>/Y PMID:1531355
- Acss1 (acyl-CoA synthetase short-chain family member 1): Acss1<tm1Jsak>/Acss1<tm1Jsak> PMID:19187775
- Cckar (cholecystokinin A receptor): Cckar<tm1Kym>/Cckar<tm1Kym> PMID:15178543
- Slc6a4 (solute carrier family 6 (neurotransmitter transporter, serotonin), member 4): Slc6a4<tm1Kpl>/Slc6a4<tm1Kpl> PMID:10565817
- Mefv (Mediterranean fever): Mefv<tm1Chae>/Mefv<tm1Chae> PMID:12667444
- Apba2 (amyloid beta precursor protein binding family A member 2): Apba2<tm1Tsuz>/Apba2<tm1Tsuz> PMID:19420255
- Mep1a (meprin 1 alpha): Mep1a<tm1Bond>/Mep1a<tm1Bond> PMID:18971209
- Arrb2 (arrestin, beta 2): Arrb2<tm1Rjl>/Arrb2<tm1Rjl> PMID:10617462
- Gabbr1 (gamma-aminobutyric acid type B receptor subunit 1): Gabbr1<tm2.1Bet>/Gabbr1<tm2.1Bet> PMID:15493018
- Htr7 (5-hydroxytryptamine (serotonin) receptor 7): Htr7<tm1Sut>/Htr7<tm1Sut> PMID:12529502; Htr7<tm1Mrg>/Htr7<tm1Mrg> PMID:12763096
- Prnp (prion protein): Prnp<tm2Lnq>/Prnp<tm2Lnq> PMID:19709627
- Adora1 (adenosine A1 receptor): Adora1<tm1Bbf>/Adora1<tm1Bbf> PMID:11470917
- Tacr1 (tachykinin receptor 1): Tacr1<tm1Rhn>/Tacr1<tm1Rhn> PMID:11172050
- Ache (acetylcholinesterase): Ache<tm1.1Hssh>/Ache<tm1.1Hssh> PMID:17038428

Further genes annotated to more specific terms (22):
- Mchr1 (melanin-concentrating hormone receptor 1)
- Pparg (peroxisome proliferator activated receptor gamma)
- Il1b (interleukin 1 beta)
- Ptgs2 (prostaglandin-endoperoxide synthase 2)
- Ptger1 (prostaglandin E receptor 1 (subtype EP1))
- Il6 (interleukin 6)
- Lepr (leptin receptor)
- Pzp2 (PZP alpha-2-macroglobulin like 2)
- Prokr2 (prokineticin receptor 2)
- Idua (iduronidase, alpha-L)
- Cckbr (cholecystokinin B receptor)
- Bsx (brain specific homeobox)
- Nox3 (NADPH oxidase 3)
- Trpv1 (transient receptor potential cation channel, subfamily V, member 1)
- Acot13 (acyl-CoA thioesterase 13)
- Il1r1 (interleukin 1 receptor, type I)
- Oma1 (OMA1 zinc metallopeptidase)
- Hrh3 (histamine receptor H3)
- Nr1d1 (nuclear receptor subfamily 1, group D, member 1)
- Hcrt (hypocretin)
- Clock (clock circadian regulator)
- Per2 (period circadian clock 2)

Identifier: MP:0001777
Synonyms: abnormal body temperature regulation; abnormal temperature regulation; abnormal thermoregulation
Parent terms: is a abnormal homeostasis
Child terms with annotated genes: impaired febrile response (10); abnormal circadian temperature homeostasis (15)
